reduced sensorimotor gating
Mus musculus, Mouse Genome Informatics, Mammalian Phenotype annotations of single-gene genotypes

attenuation of the process by which inhibitory neural pathways filter multiple stimuli and allow attention to be focused on one stimulus; usually measured by pre-pulse inhibition (PPI)

Identifier: MP:0002635
Synonyms: impaired sensorimotor gating
Parent terms: is a abnormal sensorimotor gating

Genes whose perturbation gives this phenotype (13):
- Atp13a5 (ATPase type 13A5): Atp13a5<tm1Lex>/Atp13a5<tm1Lex>
- Ccdc88a (coiled coil domain containing 88A): Ccdc88a<tm2.1Mat>/Ccdc88a<tm2.1Mat> PMID:25378165
- Dvl1 (dishevelled segment polarity protein 1): Dvl1<tm1Awb>/Dvl1<tm1Awb> PMID:9298901
- Fzd3 (frizzled class receptor 3): Fzd3<tm1(FZD3)Lex>/Fzd3<tm1(FZD3)Lex> PMID:21746835
- Glt8d1 (glycosyltransferase 8 domain containing 1): Glt8d1<tm1Lex>/Glt8d1<tm1Lex>
- Nrg3 (neuregulin 3): Nrg3<tm1.1Plet>/Nrg3<tm1.1Plet> PMID:27606322
- Pomk (protein-O-mannose kinase): Pomk<Gt(OST243203)Lex>/Pomk<Gt(OST243203)Lex> PMID:21746835
- Setd1a (SET domain containing 1A): Setd1a<em1Yzhg>/Setd1a<+> PMID:35245111
- Slc6a1 (solute carrier family 6 (neurotransmitter transporter, GABA), member 1): Slc6a1<tm1Mlit>/Slc6a1<tm1Mlit> PMID:23922840
- Sp4 (trans-acting transcription factor 4): Sp4<tm3(Sp4)Krc>/Sp4<tm3(Sp4)Krc> PMID:15558077
- Tmem108 (transmembrane protein 108): Tmem108<tm1Lex>/Tmem108<tm1Lex> PMID:28096412
- Tmem198b (transmembrane protein 198b): Tmem198b<tm1Lex>/Tmem198b<tm1Lex>
- Tyrobp (TYRO protein tyrosine kinase binding protein): Tyrobp<tm1Ttk>/Tyrobp<tm1Ttk> PMID:12569157
